protein lipoylation
Drosophila melanogaster, Gene Ontology annotations

The lipoylation of peptidyl-lysine to form peptidyl-N6-lipoyl-L-lysine.

Identifier: GO:0009249
Synonyms: peptidyl-lysine lipoylation; protein-lipoic acid cofactor linkage
Parent terms: is a peptidyl-lysine modification; is a protein maturation
Aspect: biological process
Evidence codes: IEA electronic annotation; IMP mutant phenotype; ISS sequence or structural similarity

Genes annotated directly (3):
- Las (Lipoic acid synthase): involved in, IEA
- Lipt1 (Lipoyltransferase 1): involved in, IEA
- Lipt2 (Lipoyl(octanoyl) transferase 2): involved in, IMP PMID:42528155; IEA; ISS
